Relations of Homo sapiens CRCT1 in curated interaction databases, through Pathway Commons

CRCT1 interacts with AGTRAP (IntAct/BioGRID) [PMID 25416956]; ALPP (IntAct/BioGRID) [PMID 32296183]; APLP1 (IntAct/BioGRID/HPRD) [PMID 16169070]; CASP6 (IntAct) [PMID 32814053]; CEP126 (IntAct/BioGRID/HPRD) [PMID 16169070]; CHD3 (IntAct/BioGRID/HPRD) [PMID 16169070]; CYP21A2 (IntAct/BioGRID) [PMID 32296183]; CYSRT1 (IntAct/BioGRID) [PMID 32296183]; EEF1A1 (IntAct/BioGRID/HPRD) [PMID 16169070]; EGFR (BioGRID) [PMID 28065597]; GRN (IntAct/BioGRID) [PMID 32296183]; HRAS (BioGRID) [PMID 30639242]; HSPA8 (BioGRID) [PMID 32687490]; IGSF21 (IntAct/BioGRID) [PMID 16169070]; JUN (IntAct) [PMID 32814053]; KRTAP1-3 (IntAct/BioGRID) [PMID 32296183]; KRTAP10-1 (BioGRID) [PMID 32296183]; KRTAP10-7 (IntAct/BioGRID) [PMID 25416956, 32296183]; KRTAP10-8 (IntAct/BioGRID) [PMID 25416956, 32296183]; KRTAP10-9 (IntAct/BioGRID) [PMID 25416956, 32296183]; KRTAP12-3 (IntAct/BioGRID) [PMID 32296183]; KRTAP4-1 (IntAct/BioGRID) [PMID 32296183]; KRTAP4-11 (IntAct/BioGRID) [PMID 32296183]; KRTAP4-12 (IntAct/BioGRID) [PMID 25416956, 31515488, 32296183]; KRTAP4-2 (IntAct/BioGRID) [PMID 25416956, 31515488, 32296183].
CRCT1 interacts with KRTAP4-4 (IntAct/BioGRID) [PMID 32296183]; KRTAP4-5 (IntAct/BioGRID) [PMID 32296183]; KRTAP5-11 (IntAct/BioGRID) [PMID 32296183]; KRTAP5-2 (IntAct/BioGRID) [PMID 32296183]; KRTAP5-3 (IntAct/BioGRID) [PMID 32296183]; KRTAP5-4 (IntAct/BioGRID) [PMID 32296183]; KRTAP5-6 (IntAct/BioGRID) [PMID 32296183]; KRTAP5-7 (IntAct/BioGRID) [PMID 32296183]; KRTAP5-8 (IntAct/BioGRID) [PMID 32296183]; KRTAP5-9 (IntAct/BioGRID) [PMID 25416956, 32296183]; KRTAP9-2 (IntAct/BioGRID) [PMID 32296183]; KRTAP9-3 (IntAct/BioGRID) [PMID 32296183]; LAMP2 (IntAct) [PMID 32814053]; LCE1C (IntAct/BioGRID) [PMID 32296183]; LCE1F (IntAct/BioGRID) [PMID 32296183]; LCE2B (IntAct/BioGRID) [PMID 32296183]; LCE2C (IntAct/BioGRID) [PMID 32296183]; LCE4A (IntAct/BioGRID) [PMID 32296183]; LRIF1 (BioGRID/HPRD) [PMID 16169070]; LRP8 (IntAct) [PMID 32814053]; MACO1 (IntAct/BioGRID) [PMID 32296183]; MEOX2 (IntAct/BioGRID) [PMID 25416956, 30886144]; NOTCH2NLA (IntAct/BioGRID) [PMID 25416956, 31515488]; NUP62 (IntAct/BioGRID) [PMID 25416956, 32296183]; OIT3 (IntAct/BioGRID) [PMID 32296183].
CRCT1 interacts with PLSCR4 (IntAct/BioGRID) [PMID 32296183]; PRPF40A (IntAct) [PMID 32814053]; PTN (IntAct/BioGRID/HPRD) [PMID 16169070]; RAN (IntAct) [PMID 32814053]; RGS17 (IntAct/BioGRID) [PMID 32296183]; RGS20 (IntAct/BioGRID) [PMID 25416956, 32296183]; RIF1 (IntAct) [PMID 16169070]; S100B (IntAct) [PMID 32814053]; SDCBP2 (IntAct/BioGRID) [PMID 32296183]; SH3GLB1 (IntAct) [PMID 32814053]; SLC39A7 (IntAct/BioGRID) [PMID 32296183]; SLCO2B1 (HPRD) [PMID 16169070]; SYK (IntAct) [PMID 32814053]; TGM1 (IntAct/BioGRID) [PMID 32296183]; TLE1 (IntAct/BioGRID/HPRD) [PMID 16169070]; TRIM55 (IntAct/BioGRID) [PMID 31391242]; TRIM63 (BioGRID) [PMID 31391242]; VIM (IntAct/BioGRID/HPRD) [PMID 16169070]; VWC2L (IntAct/BioGRID) [PMID 32296183].